Relations of Saccharomyces cerevisiae MRPL9 in curated interaction databases, through Pathway Commons

MRPL9 interacts with CCR4 (BioGRID) [PMID 29158339]; GBP2 (IntAct) [PMID 16429126]; IMD3 (IntAct) [PMID 16429126]; MRM1 (IntAct) [PMID 16429126]; MRPL1 (IntAct/BioGRID) [PMID 11805826, 16429126, 16554755]; MRPL10 (IntAct/BioGRID) [PMID 16429126, 16554755, 24675956]; MRPL13 (IntAct/BioGRID) [PMID 11805826, 16429126, 24675956]; MRPL15 (IntAct/BioGRID) [PMID 16429126, 16554755, 24675956]; MRPL16 (IntAct/BioGRID) [PMID 16429126, 24675956]; MRPL17 (IntAct/BioGRID) [PMID 16429126, 24675956]; MRPL20 (IntAct/BioGRID) [PMID 11805826, 16429126, 24675956]; MRPL22 (IntAct) [PMID 16429126, 24675956]; MRPL23 (IntAct/BioGRID) [PMID 16429126, 24675956]; MRPL24 (IntAct/BioGRID) [PMID 11805826, 16429126, 16554755, 24675956]; MRPL27 (IntAct) [PMID 16429126, 24675956]; MRPL28 (IntAct/BioGRID) [PMID 11805826, 16429126, 24675956]; MRPL3 (IntAct) [PMID 16429126, 16554755, 24675956]; MRPL32 (IntAct) [PMID 24675956]; MRPL33 (IntAct) [PMID 24675956]; MRPL35 (IntAct/BioGRID) [PMID 11805826, 16429126, 24675956]; MRPL36 (IntAct/BioGRID) [PMID 11805826, 16429126, 24675956]; MRPL38 (IntAct) [PMID 24675956]; MRPL39 (IntAct/BioGRID) [PMID 11805826, 16429126, 24675956]; MRPL4 (IntAct/BioGRID) [PMID 11805826, 16429126, 16554755, 24675956]; MRPL40 (IntAct) [PMID 16554755, 24675956].
MRPL9 interacts with MRPL44 (IntAct/BioGRID) [PMID 11805826, 16429126]; MRPL49 (IntAct) [PMID 24675956]; MRPL50 (IntAct) [PMID 24675956]; MRPL51 (IntAct) [PMID 16429126, 24675956]; SHQ1 (IntAct) [PMID 16429126]; SLF1 (BioGRID) [PMID 22271760]; SSA2 (IntAct) [PMID 16429126]; TAF5 (IntAct/BioGRID) [PMID 11805826, 16429126]; UTP20 (IntAct/BioGRID) [PMID 11805826, 16429126]; XRN1 (IntAct) [PMID 16429126].
MRPL9 is in a complex with MRPL1 (IntAct) [PMID 14681455, 25609543, 28154081]; MRPL10 (IntAct) [PMID 14681455, 25609543, 28154081]; MRPL11 (IntAct) [PMID 14681455, 25609543, 28154081]; MRPL13 (IntAct) [PMID 14681455, 25609543, 28154081]; MRPL15 (IntAct) [PMID 14681455, 25609543, 28154081]; MRPL16 (IntAct) [PMID 14681455, 25609543, 28154081]; MRPL17 (IntAct) [PMID 14681455, 25609543, 28154081]; MRPL19 (IntAct) [PMID 14681455, 25609543, 28154081]; MRPL20 (IntAct) [PMID 14681455, 25609543, 28154081]; MRPL22 (IntAct) [PMID 14681455, 25609543, 28154081]; MRPL23 (IntAct) [PMID 14681455, 25609543, 28154081]; MRPL24 (IntAct) [PMID 14681455, 25609543, 28154081]; MRPL27 (IntAct) [PMID 14681455, 25609543, 28154081]; MRPL28 (IntAct) [PMID 14681455, 25609543, 28154081]; MRPL3 (IntAct) [PMID 14681455, 25609543, 28154081]; MRPL32 (IntAct) [PMID 14681455, 25609543, 28154081]; MRPL33 (IntAct) [PMID 14681455, 25609543, 28154081]; MRPL35 (IntAct) [PMID 14681455, 25609543, 28154081]; MRPL36 (IntAct) [PMID 14681455, 25609543, 28154081]; MRPL37 (IntAct) [PMID 14681455, 25609543, 28154081]; MRPL38 (IntAct) [PMID 14681455, 25609543, 28154081]; MRPL39 (IntAct) [PMID 14681455, 25609543, 28154081]; MRPL4 (IntAct) [PMID 14681455, 25609543, 28154081]; MRPL40 (IntAct) [PMID 14681455, 25609543, 28154081]; MRPL44 (IntAct) [PMID 14681455, 25609543, 28154081].
MRPL9 is in a complex with MRPL49 (IntAct) [PMID 14681455, 25609543, 28154081]; MRPL50 (IntAct) [PMID 14681455, 25609543, 28154081]; MRPL51 (IntAct) [PMID 14681455, 25609543, 28154081].